# VRK2 (VRK serine/threonine kinase 2)

Organism: Homo sapiens
Source: KEA3, Cheng.PPI library
Content: binding partners compiled by Cheng and colleagues

Interacting proteins (11):
LNX1, RAN, BCL2, COIL, MAP3K7, KSR1, TP53, MAP2K1, MAP2K7, CDC42, MAPK8IP1
